Set: increased b-1 b cell number
Species: Mus musculus (genes given as human orthologs)
Database: Harmonizome dataset MPO Gene-Phenotype Associations
Link: http://www.informatics.jax.org/searches/Phat.cgi?id=MP:0004977
Set type: phenotype
Association: gene-phenotype associations from phenotyping studies of knockout mice
Measurement: association by various assays depending on phenotype

Genes (19):
AVPR1A, BANK1, CCR6, CD22, CD72, FCMR, IGHM, IRF8, LILRB3, LNX1, LTA, MIR150, NFKB2, PDCD1, SAMSN1, SH2B2, SIAE, SIGLEC10, SPI1
